ZBTB11
Homo sapiens, miEAA, NPInter mature

microRNAs (16):
- hsa-miR-1324
- hsa-miR-30a-3p
- hsa-miR-3166
- hsa-miR-7-1-3p
- hsa-miR-30b-3p
- hsa-miR-30d-3p
- hsa-miR-30e-3p
- hsa-miR-30c-1-3p
- hsa-miR-190b-5p
- hsa-miR-190a-5p
- hsa-miR-660-5p
- hsa-miR-33a-3p
- hsa-miR-7-2-3p
- hsa-miR-219a-2-3p
- hsa-miR-377-3p
- hsa-miR-877-3p
